Pulmonary Venous Endothelial Cell (id:532)
Homo sapiens, Enrichr library HuBMAP ASCT plus B augmented w RNAseq Coexpression

Set type: marker genes of a cell type
Resource: https://hubmapconsortium.github.io/ccf-asct-reporter/

Genes (97):
- ABCA8 (ATP binding cassette subfamily A member 8)
- ACKR1 (atypical chemokine receptor 1 (Duffy blood group))
- ADCY5 (adenylate cyclase 5)
- ADCYAP1R1 (ADCYAP receptor type I)
- ADGRB3 (adhesion G protein-coupled receptor B3)
- ADGRF5 (adhesion G protein-coupled receptor F5)
- ADGRL3 (adhesion G protein-coupled receptor L3)
- ANK2 (ankyrin 2)
- APLNR (apelin receptor)
- AQP1 (aquaporin 1 (Colton blood group))
- ASXL3 (ASXL transcriptional regulator 3)
- ATP1A2 (ATPase Na+/K+ transporting subunit alpha 2)
- ATP1B2 (ATPase Na+/K+ transporting subunit beta 2)
- CADM3 (cell adhesion molecule 3)
- CHL1 (cell adhesion molecule L1 like)
- CHRDL1 (chordin like 1)
- CLEC14A (C-type lectin domain containing 14A)
- CNR1 (cannabinoid receptor 1)
- CNTFR (ciliary neurotrophic factor receptor)
- CNTN2 (contactin 2)
- CNTN4 (contactin 4)
- CRTAC1 (cartilage acidic protein 1)
- CYYR1 (cysteine and tyrosine rich 1)
- DUSP26 (dual specificity phosphatase 26)
- EDNRB (endothelin receptor type B)
- ELAVL4 (ELAV like RNA binding protein 4)
- FAIM2 (Fas apoptotic inhibitory molecule 2)
- FAM107A (family with sequence similarity 107 member A)
- FAM13C (family with sequence similarity 13 member C)
- FHL5 (four and a half LIM domains 5)
- FREM1 (FRAS1 related extracellular matrix 1)
- FRZB (frizzled related protein)
- FXYD6 (FXYD domain containing ion transport regulator 6)
- GPIHBP1 (glycosylphosphatidylinositol anchored high density lipoprotein binding protein 1)
- GRIA2 (glutamate ionotropic receptor AMPA type subunit 2)
- GRIK3 (glutamate ionotropic receptor kainate type subunit 3)
- IGSF21 (immunoglobin superfamily member 21)
- IQSEC3 (IQ motif and Sec7 domain ArfGEF 3)
- JAM2 (junctional adhesion molecule 2)
- KALRN (kalirin RhoGEF kinase)
- KCNA5 (potassium voltage-gated channel subfamily A member 5)
- KCND3 (potassium voltage-gated channel subfamily D member 3)
- KCNIP1 (potassium voltage-gated channel interacting protein 1)
- KCNN3 (potassium calcium-activated channel subfamily N member 3)
- LDB2 (LIM domain binding 2)
- LGI4 (leucine rich repeat LGI family member 4)
- LRRC4C (leucine rich repeat containing 4C)
- LRRTM1 (leucine rich repeat transmembrane neuronal 1)
- LSAMP (limbic system associated membrane protein)
- LY6H (lymphocyte antigen 6 family member H)
- LYVE1 (lymphatic vessel endothelial hyaluronan receptor 1)
- MAGEE2 (MAGE family member E2)
- MAPK10 (mitogen-activated protein kinase 10)
- NFASC (neurofascin)
- NRXN1 (neurexin 1)
- NRXN2 (neurexin 2)
- NTRK2 (neurotrophic receptor tyrosine kinase 2)
- OPCML (opioid binding protein/cell adhesion molecule like)
- PCDH17 (protocadherin 17)
- PDZRN4 (PDZ domain containing ring finger 4)
- PHYHIPL (phytanoyl-CoA 2-hydroxylase interacting protein like)
- PLP1 (proteolipid protein 1)
- PLPPR4 (phospholipid phosphatase related 4)
- PREX2 (phosphatidylinositol-3,4,5-trisphosphate dependent Rac exchange factor 2)
- PTGDS (prostaglandin D2 synthase)
- PTPN5 (protein tyrosine phosphatase non-receptor type 5)
- PTPRD (protein tyrosine phosphatase receptor type D)
- PTPRT (protein tyrosine phosphatase receptor type T)
- RAB3C (RAB3C, member RAS oncogene family)
- RAMP2 (receptor activity modifying protein 2)
- RAMP3 (receptor activity modifying protein 3)
- RASL12 (RAS like family 12)
- RBFOX1 (RNA binding fox-1 homolog 1)
- RCAN2 (regulator of calcineurin 2)
- RGS5 (regulator of G protein signaling 5)
- RGS7BP (regulator of G protein signaling 7 binding protein)
- RIMBP2 (RIMS binding protein 2)
- RUNX1T1 (RUNX1 partner transcriptional co-repressor 1)
- SCN4B (sodium voltage-gated channel beta subunit 4)
- SEMA6D (semaphorin 6D)
- SFRP2 (secreted frizzled related protein 2)
- SGIP1 (SH3GL interacting endocytic adaptor 1)
- SHISA6 (shisa family member 6)
- SLC6A1 (solute carrier family 6 member 1)
- SLCO1C1 (solute carrier organic anion transporter family member 1C1)
- SMOC2 (SPARC related modular calcium binding 2)
- SORBS1 (sorbin and SH3 domain containing 1)
- SPARCL1 (SPARC like 1)
- STMN2 (stathmin 2)
- TCEAL2 (transcription elongation factor A like 2)
- TCEAL5 (transcription elongation factor A like 5)
- TMEM132C (transmembrane protein 132C)
- TRIL (TLR4 interactor with leucine rich repeats)
- TSPAN7 (tetraspanin 7)
- UBE2QL1 (ubiquitin conjugating enzyme E2 QL1)
- WSCD2 (WSC domain sialate O sulfotransferase 2)
- ZNF423 (zinc finger protein 423)
